muscle cell of A1-7 ventral longitudinal muscle 4
Drosophila melanogaster, FlyBase phenotype annotations (phenotypic class, or the anatomical structure affected)

Any muscle cell (FBbt:00005074) that is part of some A1-7 ventral longitudinal muscle 4 (FBbt:00058433).

Identifier: FBbt:00000605
Synonyms: A1-7 vio3 cell; A1-7 VL4 cell; muscle cell of A1-7 ventral internal oblique 3
Parent terms: is a A1-7 ventral longitudinal muscle cell; is a muscle cell of ventral longitudinal muscle 4; part of A1-7 ventral longitudinal muscle 4
Child terms with annotated genes: muscle cell of abdominal 1 ventral longitudinal muscle 4 (2); muscle cell of abdominal 2 ventral longitudinal muscle 4 (4); muscle cell of abdominal 3 ventral longitudinal muscle 4 (4); muscle cell of abdominal 4 ventral longitudinal muscle 4 (4); muscle cell of abdominal 5 ventral longitudinal muscle 4 (4); muscle cell of abdominal 6 ventral longitudinal muscle 4 (4); muscle cell of abdominal 7 ventral longitudinal muscle 4 (4)

Genes whose perturbation gives this phenotype (8):
- beta4GalNAcTA (beta1,4-N-acetylgalactosaminyltransferase A): β4GalNAcTA<4.1> PMID:17151241
- lola (longitudinals lacking): lola<c46> PMID:10479449; lola<1A4> PMID:10479449; lola<e76> PMID:10479449
- myo (myoglianin): myo<Δ1> (larval stage) PMID:32633716
- Pen (Pendulin): Pen<D14> PMID:21151903
- Poxm (Pox meso): Poxm<R361> PMID:17942482
- robo1 (roundabout 1): robo1<1>
- sli (slit): sli<2>
- vnd (ventral nervous system defective): vnd<6> PMID:10597291

Further genes annotated to more specific terms (4):
- Fas3 (Fasciclin 3)
- rho (rhomboid)
- Tig (Tiggrin)
- numb (numb)
